# increased duration of mitotic M phase

Organism: Schizosaccharomyces pombe
Source: PomBase single-locus phenotype annotations

A cell cycle phenotype in which the duration of M phase of the mitotic cell cycle is longer than normal.

Genes whose perturbation gives this phenotype (16):
- alp7 (kinetochore-associated protein Alp7): alp7-LA6 (amino_acid_mutation, Not assayed or wild type, microscopy) PMID:25472718; alp7-738 (unknown, Not assayed or wild type, microscopy) PMID:14742702
- asp1 (inositol hexakisphosphate kinase/inositol pyrophosphate synthase): asp1-D333A (amino_acid_mutation, Not assayed or wild type, microscopy) PMID:27697865
- cbf11 (DNA-binding transcription factor, CBF1/Su(H)/LAG-1 family Cbf11): cbf11delta (deletion, microscopy) PMID:37288768
- cdc13 (G2/M B-type cyclin Cdc13): cdc13+ (wild_type, Overexpression, microscopy) PMID:26527280; cdc13delta1-67 (partial_amino_acid_deletion, Not assayed or wild type, microscopy) PMID:26527280
- cds1 (replication checkpoint kinase cds1): cds1delta (deletion, cell growth assay) PMID:19723888
- clr6 (class 1 histone deacetylase Clr6): clr6-1 (amino_acid_mutation, Not assayed or wild type, cell growth assay) PMID:19723888
- cut2 (securin cut2): cut2+ (wild_type, Overexpression, microscopy) PMID:26527280
- dfp1 (Hsk1-Dfp1 kinase complex regulatory subunit Dfp1): dfp1-3A (amino_acid_mutation, Not assayed or wild type, microscopy) PMID:31000521
- ima1 (inner nuclear membrane protein Ima1): ima1delta (deletion, microscopy) PMID:21880100
- klp5 (kinesin-8 family plus-end directed microtubule motor Klp5): klp5delta (deletion, microscopy) PMID:11870212; klp5delta (deletion, cell growth assay) PMID:11967147
- klp6 (kinesin-8 family plus-end directed microtubule motor Klp6): klp6delta (deletion, microscopy) PMID:11870212; klp6delta (deletion, cell growth assay) PMID:11967147
- mal3 (microtubule-binding protein Mal3): mal3-Q89R (amino_acid_mutation, Not assayed or wild type, microscopy) PMID:22134091; mal3delta (deletion, microscopy) PMID:16179942
- mis4 (adherin Mis4): mis4-242 (amino_acid_mutation, Not assayed or wild type, microscopy) PMID:11882285
- pcp1 (gamma tubulin complex linker, pericentrin/kendrin Pcp1): pcp1-18 (amino_acid_mutation, Not assayed or wild type, cell growth assay) PMID:19942852; pcp1-15 (amino_acid_mutation, Not assayed or wild type, cell growth assay) PMID:19942852
- reb1 (RNA polymerase I transcription termination factor/ RNA polymerase II transcription factor Reb1): reb1delta (deletion, microscopy) PMID:21118960
- swi6 (heterochromatin (HP1) family chromodomain protein Swi6): swi6delta (deletion, microscopy) PMID:31000521

Identifier: FYPO:0000274
Synonyms: delayed mitotic M phase progression during vegetative growth; increased duration of M phase during mitotic cell cycle; increased mitotic M phase duration; increased mitotic M phase duration during vegetative growth; prolonged mitotic M phase
Parent terms: is a abnormal mitotic M phase progression; is a increased duration of mitotic cell cycle phase
